# PD231021

Organism: Homo sapiens
Source: Probes & Drugs

Targets (8):
- ALDH1A1 (aldehyde dehydrogenase 1 family member A1): biochemical pActivity 4.42
- MAPT (microtubule associated protein tau): biochemical pActivity 5.0
- NPC1 (NPC intracellular cholesterol transporter 1): biochemical pActivity 5.55
- PHKA2 (phosphorylase kinase regulatory subunit alpha 2): biochemical pActivity 4.75
- PKM (pyruvate kinase M1/2): biochemical pActivity 4.7
- RAB9A (RAB9A, member RAS oncogene family): biochemical pActivity 6.05
- RORC (RAR related orphan receptor C): biochemical pActivity 4.9
- SMN1 (survival of motor neuron 1, telomeric): biochemical pActivity 4.95
